GO term: neutrophil-mediated killing of bacterium
Species: Bos taurus
Database: Gene Ontology annotations
Description: The directed killing of a bacterium by a neutrophil.
Identifier: GO:0070944
Synonyms: neutrophil mediated killing of bacterium
Parent terms: is a neutrophil-mediated killing of symbiont cell; part of defense response to bacterium
Child terms with annotated genes: neutrophil-mediated killing of gram-negative bacterium (2)
Aspect: biological process
Evidence codes: IEA electronic annotation; ISS sequence or structural similarity

Genes annotated directly (2):
- ELANE (elastase, neutrophil expressed): involved in, IEA
- PCYOX1L (prenylcysteine oxidase 1 like): involved in, ISS

Further genes annotated to more specific terms (1):
- TREM1 (triggering receptor expressed on myeloid cells 1)
